Organism: Rattus norvegicus
Source: Gene Ontology annotations
Aspect: biological process
Evidence codes: IBA biological aspect of ancestor; IEA electronic annotation; ISO sequence orthology; ISS sequence or structural similarity

Genes annotated directly (12):
- Bmp2 (bone morphogenetic protein 2): involved in, IBA
- Bmp4 (bone morphogenetic protein 4): involved in, IBA; ISO
- Ccm2l (CCM2 like scaffold protein): involved in, IBA
- Chd7 (chromodomain helicase DNA binding protein 7): acts upstream of or within, ISO | involved in, IBA; IEA; ISO
- Dchs2 (dachsous cadherin-related 2): involved in, IEA
- Flrt2 (fibronectin leucine rich transmembrane protein 2): involved in, ISS; ISO
- Htr2b (5-hydroxytryptamine receptor 2B): involved in, ISS; ISO
- Mesp1 (mesoderm posterior bHLH transcription factor 1): acts upstream of or within, ISO | involved in, IBA
- Mybpc3 (myosin binding protein C3): acts upstream of or within, ISO | involved in, ISO
- Nkx2-5 (NK2 homeobox 5): acts upstream of or within, ISO | involved in, ISO
- Tbxt (T-box transcription factor T): involved in, IBA; ISO
- Tgfb2 (transforming growth factor, beta 2): involved in, ISS; ISO

Genes annotated directly: acts upstream of or within, ISO (47):
- Abcc9 (ATP binding cassette subfamily C member 9)
- Abcg2 (ATP binding cassette subfamily G member 2)
- Aldh1a2 (aldehyde dehydrogenase 1 family, member A2)
- Arid2 (AT-rich interaction domain 2)
- Asxl1 (ASXL transcriptional regulator 1)
- Asxl2 (ASXL transcriptional regulator 2)
- Bmpr1a (bone morphogenetic protein receptor type 1A)
- C16h10orf71 (similar to human chromosome 10 open reading frame 71)
- Cert1 (ceramide transporter 1)
- Cfc1 (cryptic, EGF-CFC family member 1)
- Col11a1 (collagen type XI alpha 1 chain)
- Col2a1 (collagen type II alpha 1 chain)
- Col5a1 (collagen type V alpha 1 chain)
- Dag1 (dystroglycan 1)
- Dlc1 (DLC1 Rho GTPase activating protein)
- Dvl2 (dishevelled segment polarity protein 2)
- Dvl3 (dishevelled segment polarity protein 3)
- Fgf8 (fibroblast growth factor 8)
- Fkrp (fukutin related protein)
- Foxc1 (forkhead box C1)
- Foxc2 (forkhead box C2)
- Gaa (alpha glucosidase)
- Hand2
- Isl1 (ISL LIM homeobox 1)
- Kat6a (lysine acetyltransferase 6A)
- Kcnj8 (potassium inwardly-rectifying channel, subfamily J, member 8)
- Mir1 (microRNA 1)
- Mrtfb (myocardin related transcription factor B)
- Msx1 (msh homeobox 1)
- Mtor (mechanistic target of rapamycin kinase)
- Myl2 (myosin light chain 2)
- Ncor2 (nuclear receptor co-repressor 2)
- Pds5a (PDS5 cohesin associated factor A)
- Ptch1 (patched 1)
- Slc8a1 (solute carrier family 8 member A1)
- Smarcd3 (SWI/SNF related BAF chromatin remodeling complex subunit D3)
- Smo (smoothened, frizzled class receptor)
- Sos1 (SOS Ras/Rac guanine nucleotide exchange factor 1)
- Tab1 (TGF-beta activated kinase 1/MAP3K7 binding protein 1)
- Tbx1 (T-box transcription factor 1)
- Tbx2 (T-box transcription factor 2)
- Tbx3 (T-box transcription factor 3)
- Trex1 (three prime repair exonuclease 1)
- Ttn (titin)
- Vegfa (vascular endothelial growth factor A)
- Zmiz1 (zinc finger, MIZ-type containing 1)
- Zmpste24 (zinc metallopeptidase STE24)

Genes annotated directly: involved in, IEA; ISO (4):
- Ephb4 (EPH receptor B4)
- Gata4 (GATA binding protein 4)
- Lefty1 (left right determination factor 1)
- Nipbl (NIPBL, cohesin loading factor)

Genes annotated directly: acts upstream of or within, ISO | involved in, IEA (4):
- Uty (ubiquitously transcribed tetratricopeptide repeat containing, Y-linked)
- Dchs1 (dachsous cadherin-related 1)
- Fat4 (FAT atypical cadherin 4)
- Kdm6a (lysine demethylase 6A)

Genes annotated directly: involved in, ISO (5):
- Alpk2 (alpha-kinase 2)
- Fkbp1a (FKBP prolyl isomerase 1A)
- Flna (filamin A)
- Insr (insulin receptor)
- Synpo2l (synaptopodin 2-like)

Further genes annotated to more specific terms (219):
Adam15 Tfap2a Ift38 Srf Rtn4 Sox11 Six1 Fgfrl1 Foxf1 Sox4 Robo2 Wnt2 Cav3 Rbp4 Snai1 Robo1 Shox2 Kdm2a Asb2 Adprhl1 Nog Adamts5 Heyl Fzd2 Lrp1
Adgrg6 Ctnnb1 Pou4f1 Stil Eng Tgfb1 Kif3a Cited2 Sirt6 Wnt3a Cpe Id2 Med1 Lrp2 Ahr Prox1 Ednra Nos3 Naglu Ankrd11 Rbm20 Ilk Aplnr Tnnt2 Wnt11
Snai2 Tbx5 Ift172 Msx2 Eya1 Jag1 Npy5r Cplane2 Tead1 Plxnd1 Sfrp2 Myh6 Thbs1 Rbpj Ube4b Noto Pkp2 Arl13b Twist1 Sema3c Tnnc1 Gata5 Rarb Ift52 Dicer1
Parva Pitx2 Psen1 Ift88 Hand1 Sufu Nodal Has2 Asz1 Foxh1 Smad6 Tgfbr1 Hey1 Slit2 Rxra Nedd4 Spry1 Wnt16 Ppp1r13l Cdc42 Dnah11 Mylk2 Tmem100 Ccdc39 Mdm4
Tpm1 Greb1l Mdm2 Bmp5 Fhl2 Eln Bcl2l13 Nrp2 Dsp Ccdc40 Heg1 Bmp7 Actc1 Zic3 Ptcd2 Megf8 Hey2 Tnni3 Yap1 Zfpm1 Ly6e Slit3 Hes1 Dnaaf1 Sox9
Ccn1 Dhrs3 Adamts1 Smad3 Npy1r Eva1a Gata6 Nfatc1 Tp53 Mir19b2 Mir19b1 Ovol2 Tmed2 Nrp1 Mef2c Mir195 Grhl2 Wnt5a Axin2 Nrg1 Mks1 Dll4 Folr1 Prickle1 Efna1
Rbm15 Mical2 Lrp6 Tnni1 Nphp3 Dvl1 Smad4 Mir106a Fzd1 Fgfr2 Rara Pdcd4 Lbx1 Mir17 Npy2r Tek Myl3 Adamts19 Hif1a Mir21 Bmp10 Acvrl1 Tgfbr2 Gja1 Gsk3a
Olfm1 Notch1 Ankrd1 Vangl2 Mir92a2 Mir19a Edn1 Dll1 Mir20a Ift57 Shh Ryr1 Tcap Smad2 Gata3 Nsd2 Jun Sav1 Zfpm2 Mir92a1 C2cd3 Ext1 S1pr1 Gja5 Ihh
Mib1 Smad7 Tgfbr3 Myh7 Bmpr2 Crkl Acvr1 Smarca4 Notch2 Mir18a Tead2 Emp2 Atf2 Dnaaf19 Ryr2 Tbx20 Xirp2 Egln1 Sox17

GO term: heart morphogenesis
The developmental process in which the heart is generated and organized. The heart is a hollow, muscular organ, which, by contracting rhythmically, keeps up the circulation of the blood.
Identifier: GO:0003007
Parent terms: is a animal organ morphogenesis; part of heart development
Child terms with annotated genes: cardiogenic plate morphogenesis (1); embryonic heart tube morphogenesis (65); outflow tract morphogenesis (84); endocardial cushion morphogenesis (38); cardiac chamber morphogenesis (153); growth involved in heart morphogenesis (7); apoptotic process involved in heart morphogenesis (3); atrial ventricular junction remodeling (2); cardiac muscle tissue morphogenesis (69); cardiac epithelial to mesenchymal transition (29); heart formation (17); cell proliferation involved in heart morphogenesis (2); cell adhesion involved in heart morphogenesis (6)
